# nizatidine pharmacodynamics pathway

Organism: Homo sapiens
Source: Rat Genome Database Pathway Ontology annotations
Evidence codes: EXP inferred from experiment

The pathway of nizatidine-target interaction and of the biochemical or physiological responses to drug. The drug is a histamine H2 receptor specific antagonist used for the treatment of various acid disorders. Genetic variations can cause differences in the response of the organism to the drug.

Genes annotated directly: EXP from SMPDB (11):
CA1, SSTR4, SST, SLC26A3, CCKBR, CLIC2, ATP4B, CHRM3, ATP4A, GAST, HRH2

Identifier: PW:0001906
Parent terms: is a nizatidine drug pathway
